Transcription factor: ARID5B (AT-rich interaction domain 5B)
Species: Homo sapiens
Database: ChEA3 tissue library, lung
Content: genes co-expressed with the factor in samples of this tissue

Co-expressed genes (300):
MYLK, PCDH18, PDE5A, DDR2, PDGFRA, CHRM2, ANO4, FBN1, IRAG1, COL12A1, ZMAT3, LPAR1, F2R, ADGRA2, CD248, COL6A3, FILIP1L, TBX5, GXYLT2, SGIP1, ADAMTS2, TRPA1, CDH13, OSR1, SNTB2,
TLE4, ANXA6, TNRC6B, ADAMTS5, MXRA8, LTBP1, EFEMP2, FAM114A1, CLDN11, HGF, FOXL1, CDK15, RIPOR3, CSDC2, CCDC80, EEA1, LOXL1, GDF11, DENND2A, COL16A1, RECK, PDLIM2, TMTC1, ITGA11, ADAMTS1,
CPED1, NID2, IGFBP5, BDKRB1, RC3H1, FOXP1, WNT5A, MAGED4, LAMA4, ZNF469, KAT6B, FBN2, THBS1, DIPK1A, SLC2A10, FSTL1, CHCHD3P2, BNC2, RBMS3, RFTN1, TSPYL1, SALL1, VAT1L, GABRB1, COL6A2,
ATP2B4, PARVA, SYT11, SVEP1, EMILIN1, SCRG1, DSEL, SNX18, SEPTIN11, ACTG2, TWSG1, NTF3, FAP, EXT1, GREM1, PCOLCE, ATP8B2, COL1A2, MAP1A, ST3GAL1, PDGFRB, TRIM38, CLMP, SLC4A4, FBLN5,
ADCY9, DNAJB5P1, RBPJ, TNFRSF19, HS3ST3B1, PPP1R12A, KLHL20, MEIS1, PRRX1, EPG5, AC004945.1, FAM76A, SLC8A1, DKK3, FAS, SNAI2, SYCP3, FAM171B, RAB30, CLIP3, SLC30A7, BDKRB2, CCNDBP1, NABP1, FOXF2,
PCDHGB7, PRSS12, COL15A1, PGM5P4, KAT7, PHC3, CTTNBP2, PCDHGB4, C1R, RPS3AP46, DPF3, COL1A1, TCF21, PCDHGA7, AK5, RNF150, GALNT5, EBF1, HOXB4, TCEAL7, TSHZ3, USP44, TMEM98, CALD1, GLIPR1,
HIVEP1, P3H3, HCFC2, SCARF2, SEC31A, ANGPTL2, PTX3, TRAM2, MAPKBP1, NIPAL3, GFRA1, ZEB2, HINT3, RUNX1T1, LRP1, KIN, DENND4A, ZNF688, HIPK2, SAR1A, ZCCHC24, ARIH1, SPON2, MAML2, HIC1,
PRKG1, MSI1, SP110, FOXN3, MAGED4B, VCAM1, INTS6, FKBP14, BAG4, SCN9A, ACTA2, TAGLN, TVP23C, TARS3, PCDHGA9, ARMC9, CNN2, MAGI2, SLC25A48, ANKRD12, KLHL27, HOXB3, SEC24D, NFIC, SH3RF3,
F10, LBH, FOXF1, BCL10, PHLDB1, LDHAL6EP, AHRR, GRIA4, MMP2, JAZF1, GPR176, MSX1, IFFO1, MFGE8, COL3A1, ZNF284, PXDN, ADAMTS7, MAN1C1, SLFN12, SERPINH1, SGCD, SENP5, PTGER2, TSC22D2,
RO60, ATXN1, PXK, SNX29, COL5A1, BROX, KLF12, CRISPLD2, PEAK3, TBX2, CEP85L, CALHM5, SSC5D, FARP1, ATXN7, MASP1, CNN1, FZD7, KB-1980E6.2, GPX8, SDC3, KMT2E, MYOCD, EVC, SOX5,
TMEM119, PCSK7, ELL2, PLPP3, CDKL1, CELF5, ZNF652, LOX, TRIM13, TMEM35A, GYPC, PTP4A2, FST, ARSJ, PHACTR2, MYL9, PCDHGB3, LRRC17, CTD-2062F14.2, SPARC, RP11-310N16.1, ZNF66, RP11-57K17.1, NID1, ZNF557,
IFI16, ALG14, PTPN14, PLPPR4, DIP2C, TCF12, RP11-212D19.5, PITX1, PRRX2, CNTN3, GAS6, GCM1, AC006355.3, SLC4A1, CNTNAP1, PRDM1, MAPK9, CPEB1, CSPG4, S1PR3, SERAC1, RPS2P45, TWIST1, ARHGEF40, ADH5P3
